Therapeutic Target Database, clinical trial target

Drugs by highest clinical status
IND submitted: A157
Phase 1: BVI-007 (inhibitor)

Function: Lineage-specific cytokine affecting the proliferation and maturation of megakaryocytes from their committed progenitor cells. It acts at a late stage of megakaryocyte development. It may be the major physiological regulator of circulating platelets.
Class: EPO/TPO family
Synonyms: Myeloproliferative leukemia virus oncogene ligand; Megakaryocyte growth and development factor; Megakaryocyte colony-stimulating factor; ML; MGDF; C-mpl ligand
Gene: THPO
Target: Thrombopoietin (THPO)
